Transcription factor: ZNF669 (zinc finger protein 669)
Species: Homo sapiens
Database: ChEA3 tissue library, other lower GI
Content: genes co-expressed with the factor in samples of this tissue

Co-expressed genes (300):
METTL2A, TATDN3, RNF222, ZNF684, CEP112, DNAI4, DDX59, LIN52, DTD2, ZNF570, RP11-791G16.2, GABPB2, NUP42, IAPP, MTREX, ZNF501, ZNF99, TSPAN10, SMIM11, RASGRP3, PKNOX1, MTHFD2L, MAPDA, ZNF713, KIF6,
CCDC18, RPAP3, FBXL2, CEP76, MLANA, ZC2HC1A, ZNF273, ACTR6, FBXO36, TSLIG2, GATAD1, ZNHIT6, PTGR2, BBIP1, KCNE1, NPFFR1, CTB-134H23.3, NEMF, ZNF566, FCF1, XIAP, CEP135, GLIPR1L2, ZBTB25, GPALPP1,
SRP19, ZNF490, CATSPER2P1, ZBTB43, KCNJ5, KIR3DX1, TM2D1, CWC22, ZNF277, TSEN2, PIGM, DBR1, SENP7, C2orf80, ZBTB8A, DDX10P1, PCBD2, LA16C-431H6.6, KRABD4, ZNF790, CHMP1B2P, RPS3AP4, IFT74, AMMECR1, ARID4B,
DDX46, EID2B, EXOSC6, SPP2, PACRGL, TMEM237, GTF2F2, ZNF527, KIAA1143, LRRC37A7P, ESF1, MRPL19, DNAL1, PLK3, CDKAL1, IFT25, PPIL3, RSBN1, ITGB3BP, NEK11, DRC9, ZNF595, STX17, TNIP3, CMB9-22P13.1,
ZNF791, ZNF431, ZNF738, RPL9P32, AS3MT, RAD51C, SIX4, ATG12, RPL17P1, FRRS1, BLOC1S2, AARD, HINT3, USP8, SREK1, SPAG1, ZNF100, AC007064.25, WDR76, PMS2P6, GRK4, AGRP, TATDN1, LCA5L, HCST,
RSKR, SLC25A30, AC005752.10, IFT81, GPRASP3, NAA15, C2orf15, CTD-2206N4.4, KRCC1, RPL5P18, VENTX, DYNC1LI1, PRP4K, TBCCD1, FAM227A, PPP2R3C, GPATCH2, GABRG3, NAT16, NUDT15, ZNF559, C3orf62, LDHAL6A, MED17, AL356053.1,
MINDY2, CH17-8C20.5, ZFP37, MACO1, ZNF844, DNAJC28, RASGRP4, TMEM116, ZNF567, DUSP11, LRRC69, LYRM7, SHOX, GTF2H2, WDR12, CCDC121, PPM1K, ZNF439, RPGRIP1, EXOSC8, H2BC15, ZNF397, IFT56, ANKRD12, PAAF1,
PRMT9, ZNF430, CEP41, ZNF225, ZNF26, ZNF302, LIAS, RP11-228M15.1, ZNF716, FBXO22, HSPA4L, NUBPL, KIF3A, C6orf163, NAA16, ALG1L13P, CYP1A2, ZNF846, RP11-886H22.1, ZYG11A, U40455.1, ERCC4, ARB2A, YEATS4, VRK2,
RP11-15G8.1, CCL22, RNF180, CBX3, RSPH3, ZNF681, ZNF714, SP140L, CEP295, EPPIN, RP11-365F18.3, PTPN2, ZNF506, CCDC90B, FBXO48, IGSF6, ZNF382, XPNPEP3, PTGES3L, ZNF461, C8orf34, ZNF226, CFAP36, PIGB, GNB5,
SLTM, C5AR2, RP11-347H15.5, C2orf81, DCLRE1C, PSTK, SC22CB-1E7.1, ARL9, EFCAB11, MGC2752, RP11-709A23.2, RPL23AP31, EBAG9, CTD-2651B20.5, CCDC138, UEVLD, EXPH5, PIH1D2, TUBD1, CIMIP5, ZNF138, RABL3, FANCD2OS, RNF168, C1orf56,
TAF1D, MDM2, CCL16, TADA2A, RPGRIP1L, MEFV, STRIP2, CEP57L1, RP11-81A22.5, ZNF268, MCPH1, PNPT1, BAZ1A, NME5, KCNMB3, EXOC1, AC140076.1, ZNF788P, RP11-195C7.2, SGO2, LPAR6, PPP3CA, MUCL1, RBM25, RP11-256K7.1,
TBC1D31, CFAP97D1, MIS18A, RNPC3, RSBN1L, FANCD2, ATAD5, PHAX, DUSP28, TMEM67, RSF1, AMER3, NPHP1, ZNF197, ZNF432, LRRC49, GRM6, ZNF66, RPL31P11, FAM153CP, THAP5, RP11-530N7.2, TIPIN, SNX31, SDHAF4
